# spindle midzone

Organism: Arabidopsis thaliana
Source: Gene Ontology annotations
Aspect: cellular component
Evidence codes: IBA biological aspect of ancestor

The area in the center of the spindle where the spindle microtubules from opposite poles overlap.

Genes annotated directly: is active in, IBA (6):
AUR1 AUR2 AUR3 EB1a EB1B EB1C

Further genes annotated to more specific terms (2):
- AT1G18550 (ATP binding microtubule motor family protein)
- MAP65-2 (microtubule-associated protein 65-2)

Identifier: GO:0051233
Synonyms: central spindle; spindle equator
Parent terms: is a cellular anatomical structure; part of spindle
Child terms with annotated genes: mitotic spindle midzone (2)
